CREB3L3 (cAMP responsive element binding protein 3 like 3)
Homo sapiens, ChEA3 tissue library, other lower GI

Content: genes co-expressed with the factor in samples of this tissue

Co-expressed genes (300):
TMEM150B, TMEM82, PEPD, ERICH4, NHERF4, FBP1, NGEF, TMEM253, PRKCD, EPS8L3, RAB17, ACY3, GPRIN2, VILL, DGAT1, PRAP1, PPP1R14D, TRIM15, AKR1B10, C1orf115, GNG13, SLC28A1, TM4SF5, MLXIPL, CDC42BPG,
KHK, CARD10, DHRS11, IGSF23, ARHGEF16, LTK, DQX1, AKR7A3, C11orf86, KIFC3, CEACAM18, HAPLN4, CDHR2, TKFC, PHGR1, HEBP1, SMIM24, MISP, APOBEC1, CYP2D6, CIDEB, PCK2, ACADS, GPT, CGN,
NHERF1, PRKCZ, ITPKA, RAPGEFL1, MYO15B, BAIAP2L2, SLC25A5, GUCA2B, SFRP5, REEP6, ESRRA, C1QTNF12, NAGS, MYO1A, EPS8L2, CBR1, LMTK1, TIGD3, DGAT2L7P, ANO9, PTPRH, SSUH2, RPS6KA1, NPC1L1, ZBTB7B,
FABP1, SLC5A11, CYP4F12, NR1I2, PRR15L, NR0B2, CRYL1, HECTD3, ABCG5, DOK4, PLCB3, ACY1, KRT20, OSGIN1, SLC39A4, GATA4, CASP16P, SCAMP5, SLC2A5, CHP2, ALS2CL, GGN, SLC51B, ZNF488, CMBL,
GLTPD2, GUCD1, APOC3, DGKQ, SLC5A9, CRYBG2, MGAT4B, TRAF4, KLC4, PFKFB4, B3GNT8, CKMT1B, PLEKHG6, SLC25A20, GATA5, BEGAIN, EXOC3L4, KCNK5, MICALL2, MIGA2, TBX10, AKR1C3, CDK18, CDHR5, TPRN,
TMEM132E, PDX1, ASPDH, RP11-644F5.15, CIDEC, TMEM74B, GPR35, PARP12, CHAD, ABCG8, SMPD3, TM6SF2, CKMT1A, ACSS2, RBP2, INPP5J, IL17RE, AC009014.3, DHDH, PNLIPRP2, DDC, AL135787.1, ADI1, SLC16A5, MOGAT2,
SERPINA12, ACO2, SEPHS2, CAPN13, ENTPD8, CCL15, EFNA2, GDPD2, CBLC, ARHGAP27, CIMAP2, MYO7B, GPD1, PCK1, SDHB, SACK1E, INAVA, S100A14, SOWAHA, TTC7A, GRAMD4, TMEM54, ANKRD9, GEMIN8P4, ARL14,
ADAP1, CYP2S1, HIP1R, ELMO3, PRAG1, SLC13A2, Z69890.1, SLC6A19, ZIC3, TLDC2, CTD-2085J24.5, CRAT, GSDMB, MTCO1P45, PTK6, PLA2G2E, CLDN15, HKDC1, ACTG1P22, CRNN, ACOX2, CYP27A1, AMN, ZG16, MTND2P13,
MTCO1P7, SUCLG1, RP3-477M7.6, MROH6, MYH14, OGDH, SPRR1B, CLDN23, EPB41L4B, SPRR3, USH1C, RP11-263C16.2, GSTA1, NEURL3, SEMA6C, SIGLEC12, SDCBP2, TNFRSF14, MTND4LP1, PPP1R16A, TSPO2, SLURP1, TM4SF4, SPRR2A, MTCO1P46,
SPRR1A, ATG4D, RASL11A, MTCO3P27, MTCYBP4, YBX2, CES2, HTATIP2, HACL1, AQP7, CPNE6, PDXP, MTND4P6, ARRB2, INS, ZER1, C8G, AC004754.3, RP11-77K12.7, SPATA31E2P, MTCO1P3, ZMYND15, CRCT1, MOGAT3, TMT1B,
AC007325.2, SLC46A1, NAT8B, OTC, TPSG1, MTND4P21, LGALS4, EFHD2, SRC, DGKA, RP11-646I19.1, CAMK2G, SLC1A7, DENND1C, TRIM3, TPRG1L, VDR, EPHX2, ESPN, MTND5P4, VIL1, NEU4, NAT2, GLRA4, TUBAL3,
MMP15, GNA11, EXOC3, SLC25A4, EEPD1, ANXA13, GOLT1A, ELL3, MYO18A, ENTPD6, KRT78, BAK1, GMDS, TMPRSS2, OSBPL7, PTK2B, FA2H, TRIM10, DGKZ, CAMSAP3, FOXA3, MTND6P19, PLEKHA7, FBXL6, MMP28
